Organism: Bos taurus
Source: Gene Ontology annotations
Aspect: biological process
Evidence codes: IEA electronic annotation

Genes annotated directly: involved in, IEA (4):
APOE, EDN1, EDNRB, LDLR

Further genes annotated to more specific terms (247):
EIF4EBP1 HMGCR LOC112442231 UBXN1 UCHL5 VPS28 AZIN2 EGFR ITM2C NOP53 LAPTM4B OGT SYNCRIP LARP1 NANOS2 IRAK3 NQO1 LSM14A PRKCE GABARAPL2 TRIM71 DAP TRIM21 TRIM39 SORL1
LRRK2 CAPN3 ACOT8 STK38 TPPP SIRT2 KAT2A SNCA ENC1 EIF2AK2 IREB2 PRMT3 SERPINE1 PARK7 IL10 INHBB N4BP1 BAG2 TNRC6A KNG1 CDK5 USP25 MRPL13 EIF4G1 TIMP3
UFL1 PRR5L PIAS3 TMEM98 RPL23 RGP1 MEST EIF2AK3 DAPL1 GIGYF1 IGF1 PPIA PTX3 MGAT4D YBX1 SF3B3 SGTA ITM2B MIR448 SVIP DMTN DDRGK1 RBM4 TIA1 IGFBP5
ZFP36 SNX12 CTSA TIMP1 OPHN1 SESN2 EIF4EBP3 ZGPAT GGA3 SENP2 CSNK2B PAIP2 PUS7 PSMF1 WTIP ALKBH3 WNK1 IFRD2 EIF4A3 ZAR1L DNAJC3 ADAM10 SPINK9 PRMT6 F1MXF0
TIMP2 USP4 MESD NUCLEOLIN USP38 EIF2AK4 USP5 TAF9 PAIP2B CD84 DMWD LIMD1 APCS SHFL FHIT CDK1 FABP4 A0A3Q1LVG5 GAS1 QKI BAG5 SAMD4B RACK1 GRB7 CIB1
NR1H3 CNOT1 GSKIP RNF139 PFDN6 RILP EPRS1 SPOPL UBXN2A PCIF1 CPEB1 MALSU1 CTNNB1 SIRT7 ADGRB1 NXN FXR1 ILF3 THBS1 CPEB3 FXYD1 PML SVBP TPR ISG15
CHP1 SPRY2 USP14 KAT2B SPINK7 TM4SF20 RTN4 ZAR1 GTPBP4 FETUB AKT1 TNFAIP3 RTN2 AGO4 NANOS3 SPINK6 RIDA WAC CBX4 EIF6 AIDA DCUN1D3 SOCS4 EIF4EBP2 AGO2
MAD2L2 PIN1 EIF2S1 DAPK1 ZFP36L2 CNOT10 BAG6 HDAC8 GAPDH HIPK2 NELL1 CYFIP1 GH1 A0AAF6DM04 PRKCG CSTA CEP78 APOD RELA CDK5RAP3 AJUBA HSP90AB1 TTC36 DDX6 MAP1A
CRTAP RPL13A PARP10 MINAR1 SERPINF2 CRY1 STYX SOCS5 IVNS1ABP BEX3 PFDN2 FMR1 TIMP4 CSNK2A2 AGO3 MARCHF7 INSM1 RYBP CAMLG DHX36 CEP63 PFDN5 GIPC1 PATL1 FKBP1A
SERPINE2 SAMD4A UFSP2 PARP16 GPS2 DNAJA1 C14H8orf88 FSCB SERPINB10 SNRNP70 FLCN RPL11 ITGB1BP1 CAPRIN1 ALAD ADIPOQ SRP9 HDAC6 CLU CPEB2 NANOS1 LOC767968

GO term: negative regulation of protein metabolic process
Any process that stops, prevents, or reduces the frequency, rate or extent of chemical reactions and pathways involving a protein.
Identifier: GO:0051248
Synonyms: down regulation of cellular protein metabolic process; down regulation of protein metabolic process; down-regulation of cellular protein metabolic process; down-regulation of protein metabolic process; downregulation of cellular protein metabolic process; downregulation of protein metabolic process
Parent terms: is a negative regulation of macromolecule metabolic process; is a regulation of protein metabolic process
Regulates: negatively regulates protein metabolic process
Child terms with annotated genes: negative regulation of translation (79); negative regulation of protein modification process (68); negative regulation of granulocyte macrophage colony-stimulating factor production (1); negative regulation of hepatocyte growth factor production (1); negative regulation of protein catabolic process (71); negative regulation of proteolysis (28); negative regulation of lipoprotein metabolic process (1); negative regulation of amyloid precursor protein catabolic process (8); negative regulation of glycoprotein metabolic process (9); negative regulation of protein maturation (9); negative regulation of amyloid fibril formation (6)
